Organism: Homo sapiens
Source: miEAA, NPInter mature

microRNAs (1):
hsa-miR-106a-3p

microRNA set: U47924.11
